# NuRD.1 complex

Organism: Homo sapiens
Source: Harmonizome dataset CORUM Protein Complexes
Set type: protein complex
Association: protein-protein complex associations from curated complexes
Measurement: association by literature curation

Genes (8):
- CHD4 (chromodomain helicase DNA binding protein 4)
- HDAC1 (histone deacetylase 1)
- HDAC2 (histone deacetylase 2)
- MBD3 (methyl-CpG binding domain protein 3)
- MTA1 (metastasis associated 1)
- MTA3 (metastasis associated 1 family member 3)
- RBBP4 (RB binding protein 4, chromatin remodeling factor)
- RBBP7 (RB binding protein 7, chromatin remodeling factor)

Link: http://mips.helmholtz-muenchen.de/genre/proj/corum/complexdetails.html?id=587
